GO term: calcineurin complex
Species: Caenorhabditis elegans
Database: Gene Ontology annotations
Description: A heterodimeric calcium ion and calmodulin dependent protein phosphatase composed of catalytic and regulatory subunits; the regulatory subunit is very similar in sequence to calmodulin.
Identifier: GO:0005955
Synonyms: protein phosphatase type 2B complex
Parent terms: is a protein serine/threonine phosphatase complex; is a intracellular protein-containing complex
Aspect: cellular component
Evidence codes: IBA biological aspect of ancestor; NAS non-traceable author statement

Genes annotated directly (3):
- cmd-1 (Calmodulin;EF-hand domain-containing protein): part of, NAS PMID:12221132
- cnb-1 (EF-hand domain-containing protein;Protein phosphatase 2B regulatory subunit cnb-1): part of, NAS PMID:12221132; IBA
- tax-6 (Serine/threonine-protein phosphatase 2B catalytic subunit): part of, NAS PMID:12221132; IBA
